Osteootohepatoenteric Syndrome
Rattus norvegicus, Rat Genome Database disease ontology annotations

Characterized by a variable combination of bone fragility, hearing loss, cholestasis, and congenital diarrhea. Caused by compound heterozygous mutation in the UNC45A gene on chromosome 15q26. (OMIM)

Identifier: DOID:9004291
Synonyms: O2HE; OOHE; osteo-oto-hepato-enteric syndrome; UNC45A-RELATED CONDITION
Parent terms: is a congenital diarrhea; is a bone disease; is a cholestasis; is a syndrome; is a Hearing Loss
Evidence codes: ISO sequence orthology

Genes annotated directly (1):
- Unc45a (unc-45 myosin chaperone A): ISO from OMIM; ISO from ClinVar PMID:25741868
